regulation of apoptotic signaling pathway (GO:2001233)
Rattus norvegicus, miEAA, GO Annotations indirect mature

microRNAs (4):
- rno-miR-9a-5p
- rno-miR-29a-3p
- rno-miR-378a-3p
- rno-miR-378a-5p
